Organism: Homo sapiens
Source: Harmonizome dataset DGIdb Drug Targets 2026
Set type: drug
Association: protein-drug associations by data aggregation and curation
Measurement: association by data aggregation

Genes (8):
FGFR2, AURKA, AURKB, FLT1, FGFR3, FGFR1, JAK2, KDR

Set: TINENGOTINIB
Link: https://dgidb.org/results?searchType=drug&searchTerms=TINENGOTINIB
